WikiPathways 2016
Homo sapiens, Enrichr library Enrichr Libraries Most Popular Genes

Set type: genes that appear most often in gene set libraries or data types
Resource: http://amp.pharm.mssm.edu/Enrichr

Genes (104):
- AKT1 (AKT serine/threonine kinase 1)
- AKT2 (AKT serine/threonine kinase 2)
- APC (APC regulator of Wnt signaling pathway)
- BAD (BCL2 associated agonist of cell death)
- BAX (BCL2 associated X, apoptosis regulator)
- BCL2 (BCL2 apoptosis regulator)
- BRAF (B-Raf proto-oncogene, serine/threonine kinase)
- CASP3 (caspase 3)
- CASP7 (caspase 7)
- CASP8 (caspase 8)
- CASP9 (caspase 9)
- CCND1 (cyclin D1)
- CCND2 (cyclin D2)
- CCND3 (cyclin D3)
- CDC42 (cell division cycle 42)
- CDK2 (cyclin dependent kinase 2)
- CDK4 (cyclin dependent kinase 4)
- CDKN1A (cyclin dependent kinase inhibitor 1A)
- CDKN1B (cyclin dependent kinase inhibitor 1B)
- CHUK (component of inhibitor of nuclear factor kappa B kinase complex)
- CREB1 (cAMP responsive element binding protein 1)
- CRK (CRK proto-oncogene, adaptor protein)
- CTNNB1 (catenin beta 1)
- E2F1 (E2F transcription factor 1)
- EGF (epidermal growth factor)
- EGFR (epidermal growth factor receptor)
- EIF4EBP1 (eukaryotic translation initiation factor 4E binding protein 1)
- ELK1 (ETS transcription factor ELK1)
- EP300 (EP300 lysine acetyltransferase)
- FAS (Fas cell surface death receptor)
- FOS (Fos proto-oncogene, AP-1 transcription factor subunit)
- FOXO1 (forkhead box O1)
- FYN (FYN proto-oncogene, Src family tyrosine kinase)
- GRB2 (growth factor receptor bound protein 2)
- GSK3B (glycogen synthase kinase 3 beta)
- HDAC1 (histone deacetylase 1)
- HRAS (HRas proto-oncogene, GTPase)
- IFNG (interferon gamma)
- IGF1 (insulin like growth factor 1)
- IKBKB (inhibitor of nuclear factor kappa B kinase subunit beta)
- IKBKG (inhibitor of nuclear factor kappa B kinase regulatory subunit gamma)
- IL1B (interleukin 1 beta)
- IL6 (interleukin 6)
- IRS1 (insulin receptor substrate 1)
- JAK1 (Janus kinase 1)
- JAK2 (Janus kinase 2)
- JUN (Jun proto-oncogene, AP-1 transcription factor subunit)
- KRAS (KRas proto-oncogene, GTPase)
- MAP2K1 (mitogen-activated protein kinase kinase 1)
- MAP2K2 (mitogen-activated protein kinase kinase 2)
- MAP2K3 (mitogen-activated protein kinase kinase 3)
- MAP2K4 (mitogen-activated protein kinase kinase 4)
- MAP2K6 (mitogen-activated protein kinase kinase 6)
- MAP3K1 (mitogen-activated protein kinase kinase kinase 1)
- MAP3K7 (mitogen-activated protein kinase kinase kinase 7)
- MAPK1 (mitogen-activated protein kinase 1)
- MAPK10 (mitogen-activated protein kinase 10)
- MAPK14 (mitogen-activated protein kinase 14)
- MAPK3 (mitogen-activated protein kinase 3)
- MAPK8 (mitogen-activated protein kinase 8)
- MAPK9 (mitogen-activated protein kinase 9)
- MDM2 (MDM2 proto-oncogene)
- MEF2C (myocyte enhancer factor 2C)
- MTOR (mechanistic target of rapamycin kinase)
- MYC (MYC proto-oncogene, bHLH transcription factor)
- NFKB1 (nuclear factor kappa B subunit 1)
- NFKBIA (NFKB inhibitor alpha)
- PAK1 (p21 (RAC1) activated kinase 1)
- PIK3CA (phosphatidylinositol-4,5-bisphosphate 3-kinase catalytic subunit alpha)
- PIK3CB (phosphatidylinositol-4,5-bisphosphate 3-kinase catalytic subunit beta)
- PIK3CD (phosphatidylinositol-4,5-bisphosphate 3-kinase catalytic subunit delta)
- PIK3CG (phosphatidylinositol-4,5-bisphosphate 3-kinase catalytic subunit gamma)
- PIK3R1 (phosphoinositide-3-kinase regulatory subunit 1)
- PIK3R2 (phosphoinositide-3-kinase regulatory subunit 2)
- PLCG1 (phospholipase C gamma 1)
- PPP3CA (protein phosphatase 3 catalytic subunit alpha)
- PRKACA (protein kinase cAMP-activated catalytic subunit alpha)
- PRKCA (protein kinase C alpha)
- PRKCB (protein kinase C beta)
- PRKCD (protein kinase C delta)
- PRKCZ (protein kinase C zeta)
- PTEN (phosphatase and tensin homolog)
- PTK2 (protein tyrosine kinase 2)
- PTPN11 (protein tyrosine phosphatase non-receptor type 11)
- RAC1 (Rac family small GTPase 1)
- RAF1 (Raf-1 proto-oncogene, serine/threonine kinase)
- RB1 (RB transcriptional corepressor 1)
- RELA (RELA proto-oncogene, NF-kB subunit)
- RHOA (ras homolog family member A)
- RPS6KB1 (ribosomal protein S6 kinase B1)
- SHC1 (SHC adaptor protein 1)
- SMAD3 (SMAD family member 3)
- SMAD4 (SMAD family member 4)
- SOS1 (SOS Ras/Rac guanine nucleotide exchange factor 1)
- SP1 (Sp1 transcription factor)
- SRC (SRC proto-oncogene, non-receptor tyrosine kinase)
- STAT1 (signal transducer and activator of transcription 1)
- STAT3 (signal transducer and activator of transcription 3)
- STAT5A (signal transducer and activator of transcription 5A)
- STAT5B (signal transducer and activator of transcription 5B)
- TGFB1 (transforming growth factor beta 1)
- TNF (tumor necrosis factor)
- TP53 (tumor protein p53)
- VEGFA (vascular endothelial growth factor A)
